GO term: positive regulation of vitamin D biosynthetic process
Species: Sus scrofa
Database: Gene Ontology annotations
Description: Any process that increases the rate, frequency or extent of a vitamin D biosynthetic process. Vitamin D biosynthesis is the chemical reactions and pathways resulting in the formation of vitamin D, any of a group of related, fat-soluble compounds that are derived from delta-5,7 steroids and play a central role in calcium metabolism. Specific forms of vitamin D include calciferol (ergocalciferol; vitamin D2) and cholecalciferol (calciol; vitamin D3).
Identifier: GO:0060557
Parent terms: is a positive regulation of steroid biosynthetic process; is a positive regulation of vitamin metabolic process; is a regulation of vitamin D biosynthetic process
Regulates: positively regulates vitamin D biosynthetic process
Aspect: biological process
Evidence codes: IEA electronic annotation

Genes annotated directly (2):
- IFNG (interferon gamma): involved in, IEA
- TNF (tumor necrosis factor): involved in, IEA
